Organism: Homo sapiens
Source: ChEA3 tissue library, retina
Content: genes co-expressed with the factor in samples of this tissue

Co-expressed genes (300):
GTF2IP7, TRIM72, PDZD9, SLC28A2, LECT2, ITPRID1, ADIPOQ, RP11-797H7.1, RP11-12A20.7, HSH2D, LRRC25, NCF1, SLC15A1, ANKRD44, FBXO40, GAGE1, RP11-362F19.2, KCNE1, RP11-452D2.2, TRAPPC3L, RPL21P135, RP11-629F19.1, RP11-177B4.1, PRKAR1AP1, MTND5P19,
UGT1A7, RP1-130L23.1, MTND5P12, RP11-15B24.5, MTCYBP3, TRPV6, LPO, PON3, POTEI, PATE3, DMBT1L1, FOXI2, MTCYBP11, RGSL1, NR1H4, AC092933.4, RP11-34P1.1, NLRP12, MTND2P15, ACSM3, AKAP4, FAM227B, KLB, CCL16, GEMIN6,
MTND5P29, TMPRSS15, TERB1, RP1-223H12.5, PIPSL, PLIN5, AKR1B10P2, AP000705.8, MTND4P23, RAB6C-AS1, LRRC37A11P, RP11-1109M24.14, PTCHD1, SNX29P2, UGT3A1, STOML1, CDNF, MTCO3P42, RPL23AP66, RP11-17M15.2, SLC5A1, CRTAM, RP3-499B10.3, TMEM52B, HRH4,
HNRNPA3P11, FPGT-TNNI3K, CYP3A43, BPIFA3, CCL22, MTND4P27, LILRB5, ADAM2, POLR1G, PATL2, SCUBE2, VENTXP4, RP11-507M3.1, NFAM1, CFAP97D1, SPATA31G1, IGSF22, SPATA17, PAEP, AC115115.4, MTND5P7, PBOV1, FAM221B, SRRM1P3, KB-1980E6.2,
RP11-548K12.2, SLC36A2, CRIPTO, RAD9B, CCNYL2, SLC36A3, SLC44A3-AS1, MS4A1, FAM106A, MTND3P2, BTBD7P1, TPM4P1, GCM1, RP5-859M6.1, OR7A10, RNF125, ZNF345, MIXL1, SPATA31A7, CD300LD, CD180, CDK4P1, FCN1, MCTP2, KIR2DL1,
MARK2P4, SLC15A5, OR4K3, MRPS17P1, AC073072.6, SSX2B, G6PC1, LINC03042, BEND2, KYNUP3, MTND3P3, HSD3B1, CHMP1B2P, ERN2, RP11-461G12.2, PTPN7, LINC00431, RP11-77H9.1, MTND5P11, AC027612.6, MTND2P24, GGT5, TRIM66, DENND2C, DAO,
DEFB129, DNAAF1, HAP1, MC2R, BAGE2, IQCF1, DAPK2, CTD-3105H18.14, AC110926.4, RP11-570L14.1, MAPK13, EXOC3L2, MTCO1P1, RP4-673D20.3, CFAP74, ARGFXP2, HNRNPA1P73, DRC7, MMAA, GOLGA2P9, BP-2189O9.2, MTCO3P5, DEFB108A, GOLGA6L1, LDLRAD1,
SMG1P7, USP17L15, KLF17, AC140725.7, IGHVII-30-43, RP11-693N9.2, RP11-216M21.1, RPS2P45, CSTL1, GRAP2, UBTFL11, AC093166.3, RP11-1016B18.1, AC007347.1, NCKAP1L, A1CF, RP11-353N4.5, CARD14, ADH4, MTND6P15, FAM110D, MDS2, AC019109.1, CCR4, NBPF6,
MTND2P33, MTND1P11, ANKRD20A4P, IZUMO2, ZNF665, MUC2, DNAH12, SLC9B1P3, OVCH1, PADI4, CCL5, PABIR3, RP11-16E18.1, MUC5AC, CDC27P3, GALR1, IPCEF1, RP11-492D6.3, RP11-15J23.1, FAM124B, PRSS40A, MTCO1P9, MTATP8P1, MTND2P21, CTD-2132H18.5,
CFHR3, CDHR3, CTC-258N23.3, CTB-167G5.6, TRIM51FP, OR2T7, HAMP, RP11-467J12.4, CAMKMT, CYLC2, HNRNPA3P4, RP11-848G14.5, ALG1L2, FAM182B, SSX1, OTUD6A, USP17L11, RILPL1, SIGLEC11, SFT2D3, CXorf51B, MTND2P39, SLC14A2, OR4C7P, ANKRD30BP2,
MTND1P35, OR10G3, CCDC162P, HNRNPA3P9, HSPD1P3, NPAP1P2, FBXW12, GGT3P, MCPH1, OR10H3, ATP5MGL, ANP32D, MTCO1P25, CTD-2613O8.1, AC015922.5, RP11-313I2.7, OR5I1, IRAK1BP1, LRRC69, UBE2D4, TRIM31, STAB2, RP11-512F24.1, CIBAR1P2, MTND4P30,
MTND4P33, EXD1, USP29, KLRK1, ADCY4, LST1, EYA3, RERGL, CAGE1, SLC5A12, FAM3B, OR6C64P, ADAM18, ZNF440, RP11-157L3.11, AC131263.1, RP11-2I17.1, ZIM3, HMGB1P32, TNFSF14, SCGB2A2, S100A7A, UBE2L5, C1orf105, RP11-536C10.13

Transcription factor: SPIB (Spi-B transcription factor)
